Organism: Homo sapiens
Source: ChEA3 tissue library, fibroblast
Content: genes co-expressed with the factor in samples of this tissue

Co-expressed genes (300):
HNRNPLP2 MEMO1P4 SETP5 GAB4 BANK1 RP11-2G1.2 RP11-15H20.2 RP11-472F14.4 VCY VCY1B FRG2MP CTC-518B2.8 ADGRF3 UBE2V1P4 AC134915.1 NAP1L1P2 HNRNPA1P73 RP11-39H3.1 RP11-419C19.3 RP11-424E7.6 YBX2P1 HNRNPA1P12 ALG1L1P TPTE2P2 RP11-5N11.1
CSAG2 PRR23B RPS12P15 PRSS44P LRFN2 RAB19 CHRNA6 C1QTNF8 HES3 SCRT2 SOX3 RP11-433A19.2 RP11-540D14.8 EIF4EBP2P3 NPM1P14 ZNF280A RPL17P12 C12orf57 KBTBD13 POU5F1P2 OR1R1 RP11-618P17.4 AC012314.19 AC016708.2 CA15P2
FCN3 OR7E10P CTC-327F10.1 RPL23AP40 USP17L10 HIGD1AP6 ZNRF2P3 ZNF75A RP11-167P22.5 MOS UST AVPR1B H2BC6 CICP3 TMEM196 C19orf48P PMS2P2 CIAPIN1P SCAND3 RP11-317B3.2 FAM220CP RP11-1348G14.6 DRD3 LRRTM4 RP11-763B22.7
SNHG32 RP11-216F5.1 RP11-701H24.9 RP11-259G18.2 OR1P1 RPL7P9 KRT8P35 MRPS18AP1 GAPDHP59 RPS4XP13 GRB7 H2BC8 FGF4 PCDHA12 H2BC7 ZMYM2 SRY CXorf65 SPATA16 MAP2K1P1 SNX18P9 HES7 OLIG1 RP11-296I10.5 DUXAP4
OR4N2 LRRC26 RP5-875O13.7 RPL36P4 SLCO1A2 FERRY3 BP-2168N6.3 CELA1 MBD3L1 DPYS HEATR5A AADAC DKKL1 GDAP1L1 MTCO3P12 KCNAB1 H1-6 USP43 HTR2C PABPC1L2B CTC-575C13.4 OR7E89P NANOG CIMAP1D PRMT3
SCUBE2 NDUFS7 SASH3 EIF4A2 RP4-809F18.1 PRNP GRID2IP FHIP1A RP13-122B23.9 POU6F2 KCNC3 FRMD8P1 RFPL2 VCX3B SFXN5 ABT1P1 RP13-362E11.3 GALNT8 PKP4P1 FTLP12 ZNF254 PROKR2 AC005077.14 H2BC12L H2AC17
SPPL2B FAM201B GNL3 H2BC21 CDC5L KCNG3 PHB2 GRXCR2 UNC93B7 GALNT14 RPL17 RPL21P12 RP11-551L14.7 H2BC15 PGAM1P5 RPS29 RP11-521A24.1 SCRN3 OR52W1 RABGGTB RP11-353N4.5 MTATP6P11 CHST8 RAB3IP RP11-356C4.6
GLT1D1 RTP3 PCDHAC1 RP11-561C5.4 TRAIP RFPL4AP6 RPL23A SMIM24 MTCO1P55 CCAR1 TMEM107 GIGYF2 DSCC1 CSKMT ADGRV1 WDR72 RBMX SNX18P4 NOP56 RP11-240B13.2 ZPBP TIMM9P1 H4C16 DNAJA1P6 HMG20A
ASCL3 H3C8 HNRNPRP2 RP11-788A1.1 RLN1 PROCA1 TAF1D MYH2 SAMSN1 TEX19 STOML3 DTNA RP11-301M17.1 GUCY2C SMPDL3B SPEM2 IRF3 H3C11 RPSAP62 SNX18P14 LCK RP11-487E1.2 FBXO47 PROKR1 FOXD3
TRIM64C ESPN RP11-347H15.2 AZGP1P1 H2BC18 RP11-462H3.2 USP28 H2BC26 PCDHA11 CSTF2T CTAGE14P RP11-504G3.4 ZSCAN2 RBM14-RBM4 MREG REC8 AC011530.4 H3C6 HMGN1P15 AC006548.19 URB1 CTD-2583A14.10 DCAF12L1 AC013439.4 SUGP1
NALF2 CTD-2319I12.10 RPL36AP53 MERTK C1QL2 LTA4H BNIP3P25 CBLC RLIMP1 AC007229.3 CTD-2006C1.10 HSPA8P17 MRM1 RPL21 ALYREF H2AC25 CTAGE6 NEK8 PIH1D1 TBL1Y WBP1 GCSAM ESPNP OR7E36P OSBPL10
PACSIN1 CRYGEP TAF15 RP5-1106H14.1 CLN8 RNF126P1 SNURF HAS3 PCSK9 TRAV22 GCNT2 IGSF9B MTND4LP3 IBSP GCDH ZNF267 COL9A1 PCDHA7 H2BC9 CELSR3 KRTCAP3 AZGP1 AC027612.4 CRYM RYR2

Transcription factor: ZBTB32 (zinc finger and BTB domain containing 32)
